# Skeletal Muscle Male (part 2 of 2)

Organism: Homo sapiens
Source: Harmonizome dataset Roadmap Epigenomics Cell and Tissue DNA Methylation Profiles
Set type: cell type or tissue
Association: gene-cell type or tissue associations by differential methylation of gene across cell types and tissues
Measurement: DNA methylation by bisulfite sequencing, MeDIP-seq, or MRE-seq

High dna methylation, continued:
SETDB1, NOXO1, GPR88, LOC283692, ELK1, LEFTY2, SUZ12, HOXD13, FRMD4A, MRPL28, HRNR, DACT2, PIAS1, SPOCK3, UBE2MP1, LOC641367, VSTM4, TCEAL5, MIR4285, EPB41L2, LOC284837, LRRC73, PIGL, H3C7, BLOC1S5-TXNDC5,
ANKMY1, UBL3, PYGO2, FAM76B, PTHLH, SMARCE1, SLC66A2, FOXO3B, FOXI1, SPPL2B, HOXD3, GLRX5, PRX, CCDC175, SPAG9, TMEM119, ANKAR, CDC42EP1, MAP3K21, LRTOMT, ZNF655, NCKAP5L, ZBED8L, VDAC2, RFFL,
ZNF85, WWC2, ACTR6, GATA6, NKAIN1, MARS2, STEAP1B, RNF121, SH3RF3-AS1, INO80E, VSIG10L, KANK3, TM9SF1, HIF1A, IFIT3, NME3, NEU3, EXT2, LOC100130476, MRPL41, RHBDF1, FGF13, METTL8, LOC285626, GAPDHS,
DCAF17, ANKRD40, ZNF440, TTC22, SPON1, PIK3R5, KLHL6, SPEF1, DYDC1, BMI1, PRAMEF1, TTC31, EIF3M, HLTF-AS1, HLTF, DPEP3, FLJ16779, DUOX1, KCNIP3, PRKCG, CACNA1H, TMEM187, WNT6, HPGD, KCNQ1DN,
KCNIP2, ELAVL3, CRYAA, TOMM20L, MSANTD2, PTPN14, DENND5B-AS1, SLCO1B7, MAGEE1, FAM234A, INPP4A, FZD10, TXNDC15, WASL, SLC25A27, ANP32B, MSMO1, LMBR1L, TMEM70, RYK, EDN3, GFER, LINC00526, N4BP1, CD226,
LOC100128682, NEMF, FEZ1, SHD, COPS7B, HOXA11, DECR2, MTMR4, ZIC5, SAV1, C19orf25, SSBP2, ZNF71, C19orf67, CLDN3, C8orf76, PIN1, MIR4695, ABI2, NHERF1, MAGEF1, FTH1P3, ZNF621, ZBTB11-AS1, B3GALT5,
URI1, CALD1, SLC8A1-AS1, ADAM5, COX17, POPDC2, ASIC4, RAB6B, SLC44A1, RNF112, LOC283922, SSR1, SDC1, ITGA2B, ZBTB48, ZNF641, LGI3, DLL3, KLHL8, PROM2, LCT, RARG, P2RX3, MXRA8, UBQLN2,
TYMS, CSK, JUNB, HIVEP1, NXF5, TEKT2, CDH26, AP3B1, ZMYND10, CLDN1, TMEM203, GPR3, CCDC8, KCNA2, LEF1-AS1, FAM3C, CRY2, CNGA4, PUS10, GXYLT2, PHOX2A, FLJ12825, ACOT1, ZNF775, RHOBTB2,
PODNL1, HR, LIPG, FBXL15, CCDC112, FGF7P6, FOXRED1, CCDC34, LRRC4, ZKSCAN3, CADPS, ZNF28, RIC8A, PPFIBP1, SDE2, EVX1, FNBP4, MMS19, TRIOBP, FBXO21, PTGS1, CBR4, DPF1, REPIN1, TENT4A,
UNC5D, TLK2, TOMM40L, LILRA6, MSANTD3, RIPOR1, PRCD, COQ5, PLPPR4, CRH, GPR15LG, DRGX, PSAT1, L3MBTL1, HLA-DRB5, HLA-DRB6, HLA-DRB1, MTRES1, TCEA2, GFRA1, MAP3K20, C2orf72, PMF1, GSKIP, FBXO39,
MSRB3, FAM107A, ATG2B, SLC11A1, SRSF4, PPP3CA, MOB3B, RHO, SSTR2, SIGIRR, GFPT1, GPR26, NKX2-8, RAPGEF6, CPPED1, MTMR9LP, LPAR1, TCP11X2, MDFI, AIF1L, CALCR, NXF2, TBC1D30, AHCTF1P1, CDK11B,
ANKLE1, CEP95, ZNF416, LCNL1, COPB2, BRD3OS, SELENON, CROCC, ALDH1L2, BRIX1, ISCA1, POU2F2, STX1A, PODN, TRIP6, COL13A1, SPTY2D1, PSD, SF3A1, GOLGA7B, FBLN7, MCCC2, AKR1C4, UNG, DNAJB5,
PCDHA12, TCP1, ASGR1, DNAH6, DDX11, KCTD1, MIR4530, MT1H, IFI30, AIRN, LMF1, ABTB1, PTGER4, RUSC1, NTAN1, PKDREJ, SPTBN5, CA12, RAB4B-EGLN2, P3H4, PPARGC1A, PMF1-BGLAP, PNMA8B, ECT2L, RAB3IP,
RNF208, DLGAP4, RAB8B, ABCF2, OBSL1, MAPT, FAM193B, BTG3, PDE4C, LRRFIP1, LOC339166, RSBN1, AFG2B, RAD51L3-RFFL, TDRD10, C6orf15, DIRAS1, ITGA8, RGPD4, ST6GALNAC5, UTS2, TSSK3, MIR3134, CFAP251, CD1D,
MYO9A, RPL12, CHTOP, LOC642366, HYI, TUBA1B, RAB18, NLGN2, SLC25A38, ZMYM4, ACTL6B, FAM78A, MIR4497, MPP3, TPSD1, CACNG4, GPHN, HOXC4, GCM2, RTKN2, TRIM36, PNPT1, SERPINB5, SLC25A42, HTR5A,
C2orf76, LOC646626, DBI, TMEM102, UQCRHL, LINC02875, BCL10, LTA4H, TPRG1, HID1, ZNF652, MYH3, SERTAD2, ZNF768, CRTC3, UNCX, MACROH2A1, SGCG, RAB7A, SNX21, CSTPP1, PKN3, ZC3H4, GALR2, MIR663A,
PRKXP1, PLK5, TMEM98, ENTREP2, ACRBP, PDRG1, C10orf67, UBC, FDXR, ATG16L2, DDX25, ZNF664-RFLNA, ADRA1A, MEG3, HOXB4, TTC6, SLC52A3, CYREN, THOC5, SLC15A3, VKORC1, FER1L4, USP46, KIF3C, STRIP1,
ACYP2, HIGD2B, HEXIM1, PRDM6, PKN1, GNG8, GPR78, DHRS11, KIF3B, GPANK1, RPL27A, SLC12A5, CSNK2B, EBF2, ONECUT1, NME1-NME2, MIR200B, PPP1R13B-DT, TLCD4, NRG1, GALNT17, CYP1B1, LY6G5C, UPB1, SNAP25,
NSUN2, MTMR12, TRAF5, NOCT, GLB1L2, ZSCAN16, MT1HL1, MED26, PHF11, RIPK3, GNAI3, ATIC, CABP2, PAXIP1, ASPDH, PGR, CTNNB1, RHPN1-AS1, GRIN2B, CDH8, DOCK3, OGFOD3, DYDC2, MALL, CES2,
SOCS2, PWWP2B, CFAP299, LOC100506274, PXK, LPO, SEMA4D, SLC61A1, HOXB2, MIR4492, NDNF, CFHR3, MGAT4A, SOS1, DTX4, FCRLB, FAM110A, EIF5, EVX2, POU5F1B, ATP4A, LINC00273, GPHRA, EIF4G2, MAOB,
AGBL2, DDX41, DDX20, TMEM123, BOD1L1, TONSL, POLDIP3, ZDHHC2, LRP11, PPM1G, NBPF14, ENO1, ANKRD13B, LINC01547, DZIP1, IGSF9, LOC63930, LRR1, TRAF4, SRPK1, CD52, TACC1, DLX6-AS1, PDE12, VWF,
LOC642852, GFI1B, ZNF671, ATP6V1E1, MAP9, OTP, GDF6, ABI3, TBX5, UPK3A, KLHL1, RALA, ADISSP, THOC7, B4GALNT4, ZNF653, C3, CLHC1, SHANK1

Low dna methylation (1577):
SPPL3, CFP, DAG1, GGA3, GDPGP1, UNC5C, GPR157, TRIM8, MOG, LRRC37A2, PDP1, AGER, RBM20, NEIL1, ABCB6, ZNF275, MSR1, PABPN1L, UBTF, ZNF843, ZFP92, ZCCHC10, ZC3HC1, SLC29A1, NIPAL3,
ENOX1, SNAR-G2, EME2, DGCR6, KCNS3, HDHD5, TM7SF2, NXNL1, ACCSL, SLC14A2, PLSCR1, MATN2, UBE2D1, IL13RA1, JMJD8, FAAH2, ENTPD1-AS1, CEACAM16, SNORD88A, PPFIBP2, DPY19L2P2, TESK1, PARP4, TRPM1, GALNT13,
REEP6, KCNH4, CNST, GNB3, PARD3B, SS18L1, XPO7, NPC1L1, SPDEF, BTBD10, RHEB, ZNF32, ITPRIPL1, HIC2, MZF1, LOC100288069, TMC7, TMC2, B3GNT4, NMNAT2, RNF5, KIF24, ZBTB39, GLIS1, TDRD1,
ZNF556, SDF2, ARL17A, RBM6, VRK1, CC2D2A, SLC30A6, XKR8, CBLC, EPHX1, NINJ2, NUP210L, PACS1, EHBP1, SEPTIN7P9, NECTIN2, HMGCL, TANGO6, N4BP3, DIXDC1, ZNF208, TRMT61A, WDR88, MED25, LOC642776,
STAM2, AIP, TMEM14B, DNAJC6, UCP2, GASK1A, AAK1, AP1B1, GGT7, RC3H1, WDR38, CRLF3, NIPA2, SCN4A, CUL7, ZNF638, CGREF1, RAB11B-AS1, DVL1, NR0B2, WIPF1, PACSIN2, GYG2, BMPR2, RBFADN,
TYW1, SCAMP5, MIOX, DNAI3, H2AB3, ELOVL5, MARF1, MYO5A, KRABD4, ACAP1, RAB27A, DNAJB12, TIMP2, TMEM156, DERL1, NHEJ1, CNTNAP3B, CD160, IKBKE, GRB10, MDM2, TIAM1, FAM86EP, NPHS1, TIGAR,
KEAP1, HSFX2, CYP4Z2P, MYOM1, EML1, C11orf68, EHD4, PTP4A3, G3BP1, TRIM29, TAF1C, MESP1, NDUFA11, SGF29, ZNF248, C9orf85, BRPF3, DAGLB, SPAG16, SLC25A48, UBE2O, TVP23C-CDRT4, BAMBI, AGPAT3, CHRNA6,
ERBIN, NDUFA9, DCUN1D2, MYMK, ERBB2, RAB11B, ZNF395, NAPSA, DTX1, TCP10L2, USHBP1, MAK, MYH6, FN1, R3HCC1, PLEKHA7, PLEKHG2, SLC25A47, CARNS1, TDRD12, MKLN1, ASB13, ADK, PEDS1-UBE2V1, FRMPD1,
JAM3, SPRED2, NFYA, RNPS1, TMEM120A, NSD3, INSIG1, MRPS7, KIF26B, RNU5E-1, TSPAN32, KAZN, SLCO3A1, SFRP2, HOMER2, PAFAH1B1, MYL5, FBL, RARB, KLC4, BOP1, ROBO4, DAZAP1, PTPRE, PTPRJ,
SP2, CCDC85C, SYP, METTL16, CD247, PRRT3-AS1, SLC75A1, CASTOR3P, PUS1, SGTB, BIRC7, KREMEN1, FBF1, GRK5, CMAHP, WNK3, LOXHD1, RAB40AL, TTC38, SCMH1, PEX6, SGCD, CEBPA-DT, ZNF169, ACOT11,
SMAD3, DYRK1B, DUSP14, FBXO34, MAGEA11, UBA6, LINC02870, CHST11, DCAF6, MPC2, LOC441601, FAM174B, CHD4, ZNRF3, BTD, LOC646762, VASH1, KCNH8, CCDC74A, OTUD5, TLE3, LOC100287010, COX19, PKMYT1, PAG1,
ZNF366, PFKFB3, ARHGEF2, LZTS2, CIB1, BORCS6, CHCHD3, PRSS41, GGA2, KCNG4, GATA4, TAPT1-AS1, RAC1, CDC42BPG, SMG9, HVCN1, ZNF32-AS3, TNS4, SIAH1, TAFAZZIN, FYN, LOC100049716, ZHX2, MAN1C1, CXorf38,
NSUN4, SART1, SLC16A12, MX1, DTNB, PCP4L1, DDX39A, PEG3, LAT2, MTG1, ACOT9, FGD3, CISD2, PRKCSH, JMJD1C-AS1, TSC22D3, DYNC2I2, TBC1D9B, SPATS2L, RRP7BP, SP110, BCL9, FGF14, CPNE7, CCDC22,
AFG3L2, DND1, ARPC4-TTLL3, SCAP, TDRD5, STYX, NMBR, ZNF212, ULK3, XYLT2, LOC653513, ZCCHC7, IDH3G, MYOM2, TMEM135, RABEP2, TRAPPC12, SUN2, TADA2B, TFCP2L1, GRK1, SPIB, ORAI3, NHLRC1, COL26A1,
LY86, EOLA1, FHIP2B, NETO2, JTB, TEAD4, MIRLET7BHG, CBFA2T2, SPINT2, ZMYND15, BOLL, LSP1, KLF6, WDR20, VPS13D, HNF1A, TGIF2-RAB5IF, STAU2, DISP1, LOC100131691, SELENOO, MFGE8, FGD5P1, CCNDBP1, EXOSC6,
FN3K, PLS3, SMAD7, LOC375196, IL34, CCDC78, DNAAF4-CCPG1, TNS3, ZNF534, TIGD3, RTL4, ATP2C2, IRF2, PPP1R27, C19orf48P, CNBD1, SRPK3, IFFO1, LOC399815, BCAS4, PLEKHA5, PDE4DIP, G6PD, WDR73, ZDHHC16,
ASPHD2, CHLSN, CABLES1, CLCN2, PRRT3, RRN3P2, HIP1, TXNRD2, ACTR1A, ECHDC3, PDPK1, IFNL4, AHDC1, ROBO2, KMT2C, SF3A2, ZNF335, ARSI, AKAP8, GTF3C1, SYNE4, HSPBP1, ABCB9, SHISA7, CCDC3,
CYFIP1, RORA, SLC24A3, MEF2C, DPP9, ARMC7, GPR85, EPS15L1, C1orf167, HECTD4, CHST6, AP1M1, KRT79, PGAM2, RNF144A, MBD3, POLR3E, PHLDB3, CREBBP, AIRE, PLEKHN1, SH3GL1, DPYSL5, TMEM82, DMD,
PEX16, EXOC3L4, TICAM1, ALLC, PTPN2, ITGA7, ITGB5, TPM3, RPLP0P2, ICAM4, WDFY3, RCN3, PDE4A, B3GAT1, KCNQ1OT1, ARFGEF2, TMEM185A, RBM12B, LARGE1, MCAT, PTPN18, LMCD1, PTOV1-AS1, DDC, TULP4,
PIK3CD-AS1, KDM4C, RNF32-DT, PCBP1-AS1, EVC2, CENPS-CORT, ITPK1, TSNAX-DISC1, CASP9, MCM7, GDA, PRPF38A, DMTN, SRSF8, WASF3, GPR152, CORT, HBE1, SLC35E4, EMID1, PFKP, IRS1, SCAI, UBE3A, EFHD1,
NEUROD2, JMJD1C, KHSRP, CAND2, SLC6A18, UNC119, CABP1, FOXJ2, MKRN3, MLXIP, UBTD1, SPEM2, MYRF-AS1, FCN1, COL5A3, TCF25, CCDC60, NKX6-2, SLCO2A1, VTCN1, MED13, GRM8, ZNF280D, IL40, OTUB1,
DGLUCY, HTRA3, MUC16, IL1R2, RDH12, PPP2R5E, DNAJC13, GJA3, NCOR2, RGMA, ZFYVE1, SRRM5, DIRC3, SPATA4, AKAP6, ARNT2, SNIP1, NME5, TLE2, LINC00941, FAM161A, LMO1, VSIR, RAB6A, LDLRAD1,
PLAC9, UQCRFS1, PIK3R3, POP4, BCL6B, ZMAT5, PYROXD2, PRSS45P, SLC23A2, ITGBL1, MEMO1, CCDC47, SCUBE2, OTOP2, TESC, SPART, XDH, IREB2, MAPK4, LAMA2, KLHL41, HAR1B, TAMM41, P2RY11, LGI4,
KRT42P, GRIN3A, TMEM79, TMPO, FYCO1, NMNAT3, RNF186, S1PR3, SUPT5H, ANAPC1, CDA, SNX22, FADS1, SPTLC1, MYBPHL, SDHB, MED13L, HSP90AA1, KAT5, NDST2, RPUSD3, NRN1L, EXOC3, TTLL11, NUTM2A-AS1,
ILF3, RIN2, NAP1L4, CAMSAP2, LOC283710, BICRA, IRAG1, LOC388849, TRAK1, ZNF124, S100P, PAQR5, ERCC1, RSAD1, LYN, FNBP1, IST1, AGMO, CTCF, RAB5C, ASCC3, CHAT, CTSG, CYB5A, RHD,
ZNF428, ZNF133, SQOR, B3GLCT, CARS1, PRSS42P, PARD3, GSDMA, ZNF204P, GALNT16, ITSN2, WAS, C12orf56, HMOX1, ZNF891, TAGAP, LILRA5, MTRR, KIRREL3, QSOX2, CYP2A7, CREB5, LGALS8, OGFOD2, PRKACA,
ANXA7, CHRNB4, HIGD1A, MS4A13, PLGRKT, ATP5F1D, SERPIND1, LOC442497, ZBTB17, EIF3G, EPN2, ACOT12, SLC27A4, TPRX1, CHEK1, ATP11A, PCNX1, SGMS1, TYW5, NDUFS7, KLHDC10, G2E3, TRIT1, ARHGAP32, PNMT,
C12orf57, BCL7A, NPFFR1, MAGEA8-AS1, MAGEA8, HMGN2, KCTD5, METTL24, SEPTIN7P2, EDC4, DRD2, PPHLN1, BORCS8, CDK5R1, TMOD1, LOC100133315, MKX, FAN1, HEPH, FBXO7, NDUFAF6, OAS2, LRRC8C, CACNB1, NBPF4,
ADH5, ZNF516, TMC1, OSTF1, MYH7B, RABGAP1L, CCDC74B, KIR3DX1, PYCR1, ENKD1, WDR24, CIDEC, VOPP1, CREBRF, CAMSAP1, MARCHF8, CECR2, NANOGP1, BEGAIN, GABRG3, TMX3, GABRD, SLC16A2, PTGER3, PTCD2,
EIF3C, CTNND1, SLC25A25, RAPH1, ZNRF1, XPNPEP2, CGB8, FGD4, COLGALT2, NR1D1, GNAL, NACC2, PSAPL1, MAP3K3, RAB31, FAM117A, HNRNPH2, CERCAM, SAMD4A, FKBP1A-SDCBP2, PSMD1, PASK, SLC25A33, RAPGEF4, PCNT,
SNX24, STRIP2, ADCY10P1, PRIMA1, IL36R, GP9, MIDN, PTCRA, PLIN4, PPFIA1, RGL3, BAIAP2L1, UBN1, KLHL25, FAH, BRDT, RANBP10, THRA, DHRS7C, CCDC148, EFHC2, SEPTIN12, MARK2, GABRA1, COQ8B,
IRF4, HJV, GOLGA6A, ABCC11, RALGDS, PLPP7, ZKSCAN7, MAGEB10, BCAS1, ZSCAN2, CNOT1, ZNF524, HDAC5, CACNA1S, KATNA1, TNFRSF11A, NTRK3, JAG2, DHRS7B, TUSC3, C1orf21, TCEAL7, P4HA1, ZC3H7B, TM2D1,
PI4KA, CTBP2, CTTN, ZNF205, ZNF710, KCNV2, CLEC16A, CDAN1, MPRIP, ZBTB7B, PKIG, HUWE1, KSR2, UNC79, RAMP1, TEF, ERCC2, NXN, SLC37A3, TSPAN15, GPR146, PHLDB2, LOC349160, PRICKLE3, CLMN,
DDX12P, METTL5, GUSB, PIBF1, PRSS50, LMBR1, DHCR7, BKGD, LINC00885, ZNF83, DNAAF1, ZNF765, LTF, MIR187, LRRC32, ATG2A, LOC100130370, AFF2, DNAJC27-AS1, ERN1, PRELID3A, SDHAP2, RCC2, OAS3, GPBP1,
FCHO2, ALDH5A1, ACY3, KCNA6, PASD1, B4GALT4, HIBCH, KCNN3, SSBP3, CSNK1A1L, MAP3K11, WDR89, HSD17B2, ADAMTSL3, UNC5CL, WSB2, GARIN2, THOC1, KAT2A, SIVA1, RAB39A, NLGN3, TMEM131L, ARMH3, TMEM139,
MAP4, DISP2, AKAP12, TBC1D4, UCN3, CFAP144, NFIA, CPEB1, ARMH4, MPZ, SLC25A45, ISOC2, ING1, RABEPK, RHOF, SLC5A2, OBP2B, RND2, HSF1, DKFZp451B082, CNTN3, PEBP1, CPT1A, L3MBTL2, METTL21C,
FBXO41, GALNT15, CHMP2A, DHX57, TCF7, SPRYD3, SRPX2, PVR, BCAR1, POMT1, ZDHHC19, CSNK1D, FAM184A, MCF2L, HMGB2, FMNL3, SLC6A13, SLCO5A1, LMNB2, PKD1L3, NALF1, ALOX12B, SUV39H2, TUT1, ASB3,
MAPK15, KDM8, SUCLG2, SYVN1, ZNF496, COL4A2, EYA2, SRL, PPCDC, SLC25A22, ZBTB44, PELI3, ZFP91-CNTF, ZFP91, GPX2, PROCA1, NRP1, SMAD6, LINC00689, PER1, GTF2IRD2B, ZNF691, ATF7IP2, ST6GALNAC4, NCOA1,
KRT40, TRAPPC2B, TNNI2, ZNF547, GUCY2GP, PMP22, CBFB, CATSPERG, ODAD2, SIRT7, TRIM43B, ZNF787, TOLLIP, GALP, KLHL10, KCTD13, TRIM22, DCST2, RTBDN, H6PD, CHST4, KAT8, YAF2, CEP128, PRRT2,
BOK, TCHH, SDCBP2-AS1, CEBPE, GBP2, COX7B2, TSPAN9, ALDH3A2, MTCH1, NHP2, PRAME, SLC6A20, ZNF438, YPEL5, TMEM80, PSMA3-AS1, PTPN11, CHRD, ZBTB35, ZNF890P, RGS7BP, LOC100288974, FAM181A-AS1, CCNT1, SORBS2,
ARK2N, PSG10P, RPTOR, KLHL15, MLST8, ARHGEF26-AS1, LOC728613, RRP1B, SLC16A5, FUZ, HPS5, CCDC170, CIC, SUCO, ZNF8, OLMALINC, SLC67A1-AS, PLA2G6, PIP5K1C, KDM5A, LINC01551, ANKFN1, HARS1, UNK, OSBPL1A,
CERS1, COG4, USH2A, GATD1, FAM120A2P, CASP8AP2, CATSPER1, LINC00926, DAXX, GK5, ZNF581, MAP2K2, TGM3, ITCH, GNGT2, CBS, HYAL3, SPHKAP, MOB1A, MYL11, ZNF624, ZDHHC24, GON4L, TRAPPC9, CD19,
SPRY4, DCAF12L1, CFAP410, MRPS10, CEP57L1, HBS1L, BIK, RETN, YLPM1, TGM7, APBB3, PUM1, UNC13B, SCD5, SEPTIN10, SLC25A19, DHRS4L1, QRFPR, ITGB6, ZNF213, SYCP2L, KLHDC9, CARM1, OBSCN, RESP18,
SPG21, HP1BP3, DEAF1, FAM222A, VARS2, ZFAND6, TMEM26, ST6GALNAC6, SOD1, PADI3, NUMBL, ANKRD35, NMT1, SLC20A1, PRR23A, MMP9, GNAQ, ARIH2, MACO1, HOXB7, AQP7, CYB5R1, KIF9-AS1, NEK2, LINC01600,
AGL, CORO7-PAM16, TOX3, LOC100132735, CTPS2, RPH3AL, SLC9A2, PEMT, SDHC, NELFA, FITM1, FAM20C, TMEM132B, MBD6, NSUN5P1, IL17D, KRTAP10-9, OGT, BLMH, KBTBD12, ADGRG1, DDX31, GALNT1, PPP1R13B, CNTFR,
PDIA2, TJP2, KIAA0319L, DYSF, PRDX3, OR2C3, KIF21A, KHDC3L, TMEM40, MIR548AE2, CASS4, CALCOCO2, PARK7, PLK1, ALDH3A1, CD6, NELFB, HSPG2, IHH, DGCR5, SUPT20HL1, MFRP, WDFY1, PRSS27, NOX1,
CTSH, PNLDC1, CYP4F2, CBX2, PARG, ADGRG2, GAS6-AS1, LOC221122, MYO3B, ZDHHC8, LLGL2, CYRIA, TRIM5, KIF9, YARS1, DENND2A, CIMIP2C, ARHGAP15, ASL, ITPA, ZNF114, ARHGAP4, STT3B, NPPB, RPS6KA3,
GRIK3, DPPA3, ADCK2, PRODH2, WHRN, GAGE10, CARMN, BAP1, MBTPS1, NEK8, SERINC5, VXN, WDR43, EPHB6, ACSS2, PDCD6, ALG9, LYRM1, GRN, GNAI1, LINC00482, GOLGA6L9, RTN4R, PDXDC2P-NPIPB14P, ARNT,
BAG3, SAXO6, TEX56P, KLF11, PTPA, LGALS1, CWC25, FAM53B, PRICKLE1, BRAF, FH, SDR9C7, TNFRSF13B, EEF1AKMT2, NOL9, CIT, METTL9, LMAN2, BRPF1, TACC3, FAM110D, LOC727751, DPP8, SERINC2, HADHA,
OGDHL, COPG1, RGS19, PRM3, MRNIP, KCNJ1, DAP3, LINC02167, FOXK1, YY1AP1, GYS1, APOE, CCDC57, POC1A, COQ7, SLC25A13, PDCL3, PHEX, KIFAP3, TMX2-CTNND1, ADSL, GCNT2, SCN1A, SSH3, STAC,
SLC7A1, BTBD6, UBL7-DT, DDX19B, ZNF521, BBS4, PIGS, SLC7A5, ASB1, PHLPP2, KLHL38, INTS10, TMCO1, CHRNA3, ASF1B, CERS4, CEP41, TCTN2, DHX8, BIN1, SERHL, PLCH1, RPS6KA5, STARD3, MVK,
ACSM1, SLC12A4, CTRB1, MAP1LC3B2, FBXO9, CXXC5, TMEM141, BARX2, DNAH7, COA3, EMSY, BRF2, RXRA, NLK, ATP1A4, CELA2B, PHF13, CIMIP2A, SLIT1, SIX1, MAPK12, HTATIP2, COX5A, ENTHD1, PRDM4,
NR6A1, AS3MT, GUSBP2, TNFRSF12A, SLC18A1, XIRP2, SMYD3, TEKT5, SLC9A1, MZT2B, SORBS1, KCNK17, LINC00710, TUBAL3, GRAPL, KCTD11, LOC284080, LSM12, MIS18BP1, ANO4, ANO10, LRRC37A6P, GLG1, LOC100129534, PHF8,
ZNF793, UBAP2, NYAP2, HECW2, PVRIG, POMT2, NADK, CHRNG, CST6, TBCE, TMEM43, ZNF324B, CHRNA2, TRNP1, RMST, RNF122, CGNL1, HAUS7, TVP23C, ZNF844, CHRM4, SNRNP35, CRISP2, RARA, TPPP3,
ZFHX4, ZNF346, AGPS, CRKL, NUP93, METAP1, RCOR3, KIF3A, CECR3, ASCC2, TCF19, LOC100631378, SLC6A6, PPP1R1C, RNF40, SNX29P1, C1orf105, PNPLA3, LOC146513, HNRNPA2B1, ZDHHC20, FKBP9, ZNF625-ZNF20, ABL2, OSER1,
GTPBP2, BICRAL, DTYMK, GCDH, FIZ1, CCDC141, FARSA, ELOA3P, NPAS1, KIF14, DIP2C-AS1, MFN2, SBF1, BNIP3, SURF6, HPS1, DBNDD1, CA11, RFX3, ERCC3, DMWD, SERTAD3, DHRS4L2, BRD1, AFAP1-AS1,
PLCB3, AKR1C1, RDX, MBD2, UST, PSKH1, MIR4751, PTOV1, MIR4321, ATF5, HPCAL1, SYNM, LGR4, PGM1, CCDC116, BCORL1, SH2D5, LMOD1, NIPA1, ULK1, ZFHX3, EIF3A, CLTB, PKM, CYP2D6,
ANKS1A, MMRN2, NCOA4, TMEM258, F11, MYLK2, CACNA1E, KRT5, SMARCD3, GET3, SLC5A11, MAP3K14, CHST13, LINC01550, PEDS1, C2CD2L, DDX49, C15orf62, ADAMTSL4, LOC100129931, ALDOA, TARBP2, SPOCD1, A4GALT, MIR4746,
PILRA, PSG9, SPACDR, BPI, SLF1, ZNF826P, OTUD6A, LOC401010, TIMD4, SYTL4, CLCN4, SLC25A28, IFNAR1, KCNK9, OPN4, ASXL3, PCSK2, MAML3, WNT9B, MIR4745, PITPNB, MON1B, DCUN1D3, ERI2, IFT56,
FOCAD, LAMP1, FBXW2, LINC00663, NECAP2, ANKRD13A, DISP3, SNED1, ERC2, RASSF6, POLR3GL, PDHA1, ENTPD3-AS1, OCLN, PRRC2A, SLC3A2, FAM86JP, STAB2, RANBP3L, ZNF600, GPR17, ADRA1B, CD151, PKD2L2, KRT71,
TMEM233, GREB1, PARM1, TNFRSF1B, ITGB3BP, MAD2L2, PPM1L, HSF2BP, LOC90834, COL4A1, CD5, PPP1R2C, AGAP1, RNF6, MRPS35, PCIF1, RABEP1, TPT1, TMEM254-AS1, MIIP, ST20, DDX21, PPP1R10, AP3M1, RHOT1,
ZNF365, ING2, TMEM14C, HECW1, BCL2L11, LINC00028, EFNA3, MAN2A2, XRRA1, CNTN6, SPTBN4, MIR548I4, CLIC2, OSGIN1, CAB39L, SEC22C, ACTG2, CFAP276, SMCO2, SYNJ2BP-COX16, GFM2, CA10, ST20-MTHFS, WDTC1, PHAF1,
LOC100507564, CD93, TENT5B, PCGF3, USP48, PPP2R2C, ZEB1, CMTM7, SLC12A9, TMEM175, ASTN1, SHF, PLA2G2F, STIMATE-MUSTN1, MARCHF6, STIMATE, INO80D, METTL26, C1orf210, MYOZ1, IL17RC, WNT1, HS1BP3, HSBP1, TSTD2,
CCDC63, WDR45B
